GOBP_REGULATION_OF_MONONUCLEAR_CELL_MIGRATION
Mus musculus, MSigDB 2026.2.Mm, GO biological process

regulation of mononuclear cell migration

Exact source: GO:0071675

Members (148):
- Abl1 (Abl proto-oncogene 1, non-receptor tyrosine kinase)
- Abl2 (ABL proto-oncogene 2, non-receptor tyrosine kinase)
- Adam10 (a disintegrin and metallopeptidase domain 10)
- Adam17 (a disintegrin and metallopeptidase domain 17)
- Adam8 (a disintegrin and metallopeptidase domain 8)
- Adtrp (androgen dependent TFPI regulating protein)
- Ager (advanced glycosylation end product-specific receptor)
- AI182371 (expressed sequence AI182371)
- Aif1 (allograft inflammatory factor 1)
- Aire (autoimmune regulator)
- Akirin1 (akirin 1)
- Akt1 (Akt serine/threonine kinase 1)
- Ano6 (anoctamin 6)
- Apod (apolipoprotein D)
- App (amyloid beta precursor protein)
- Ascl2 (achaete-scute family bHLH transcription factor 2)
- C1qbp (complement component 1, q subcomponent binding protein)
- C3ar1 (complement component 3a receptor 1)
- C5ar1 (complement component 5a receptor 1)
- Calr (calreticulin)
- Ccl1 (C-C motif chemokine ligand 1)
- Ccl2 (C-C motif chemokine ligand 2)
- Ccl20 (C-C motif chemokine ligand 20)
- Ccl21a (C-C motif chemokine ligand 21 (serine))
- Ccl21b (C-C motif chemokine ligand 21B (leucine))
- Ccl27a (C-C motif chemokine ligand 27A)
- Ccl3 (C-C motif chemokine ligand 3)
- Ccl5 (C-C motif chemokine ligand 5)
- Ccl7 (C-C motif chemokine ligand 7)
- Ccn3 (cellular communication network factor 3)
- Ccr1 (C-C motif chemokine receptor 1)
- Ccr1l1 (C-C motif chemokine receptor 1 like 1)
- Ccr2 (C-C motif chemokine receptor 2)
- Ccr6 (C-C motif chemokine receptor 6)
- Ccr7 (C-C motif chemokine receptor 7)
- Cd200 (CD200 molecule)
- Cd200r1 (CD200 receptor 1)
- Cd47 (CD47 antigen (Rh-related antigen, integrin-associated signal transducer))
- Cd69 (CD69 antigen)
- Cd81 (CD81 antigen)
- Cd9 (CD9 antigen)
- Cd99l2 (CD99 antigen-like 2)
- Cmklr1 (chemerin chemokine-like receptor 1)
- Creb3 (cAMP responsive element binding protein 3)
- Crk (Crk proto-oncogene, adaptor protein)
- Crkl (Crk like proto-oncogene, adaptor protein)
- Csf1 (colony stimulating factor 1 (macrophage))
- Csf1r (colony stimulating factor 1 receptor)
- Cx3cl1 (C-X3-C motif chemokine ligand 1)
- Cx3cr1 (C-X3-C motif chemokine receptor 1)
- Cxcl10 (C-X-C motif chemokine ligand 10)
- Cxcl12 (C-X-C motif chemokine ligand 12)
- Cxcl13 (C-X-C motif chemokine ligand 13)
- Cxcl14 (C-X-C motif chemokine ligand 14)
- Cxcl17 (C-X-C motif chemokine ligand 17)
- Cyp19a1 (cytochrome P450, family 19, subfamily a, polypeptide 1)
- Defb25 (defensin beta 25)
- Dock8 (dedicator of cytokinesis 8)
- Dsg4 (desmoglein 4)
- Dusp1 (dual specificity phosphatase 1)
- Ecm1 (extracellular matrix protein 1)
- Emilin1 (elastin microfibril interfacer 1)
- Fadd (Fas associated via death domain)
- Fpr2 (formyl peptide receptor 2)
- Gas6 (growth arrest specific 6)
- Gcsam (germinal center associated, signaling and motility)
- Gpr15lg (G protein coupled receptor 15 ligand)
- Grem1 (gremlin 1, DAN family BMP antagonist)
- Hc (hemolytic complement)
- Hmgb1 (high mobility group box 1)
- Ifnb1 (interferon beta 1, fibroblast)
- Il12a (interleukin 12a)
- Il27ra (interleukin 27 receptor, alpha)
- Il34 (interleukin 34)
- Il4 (interleukin 4)
- Itga4 (integrin alpha 4)
- Itgb3 (integrin beta 3)
- Jam2 (junction adhesion molecule 2)
- Jam3 (junction adhesion molecule 3)
- Klrk1 (killer cell lectin-like receptor subfamily K, member 1)
- Lgals3 (lectin, galactose binding, soluble 3)
- Lgals9 (lectin, galactose binding, soluble 9)
- Lgmn (legumain)
- Lrch1 (leucine-rich repeats and calponin homology (CH) domain containing 1)
- Lyn (Lyn proto-oncogene, Src family tyrosine kinase)
- Madcam1 (mucosal vascular addressin cell adhesion molecule 1)
- Mapk1 (mitogen-activated protein kinase 1)
- Mapk3 (mitogen-activated protein kinase 3)
- Mdk (midkine)
- Med23 (mediator complex subunit 23)
- Mia3 (MIA SH3 domain ER export factor 3)
- Mif (macrophage migration inhibitory factor (glycosylation-inhibiting factor))
- Mmp14 (matrix metallopeptidase 14 (membrane-inserted))
- Mmp28 (matrix metallopeptidase 28 (epilysin))
- Mospd2 (motile sperm domain containing 2)
- Msn (moesin)
- Mst1 (macrophage stimulating 1 (hepatocyte growth factor-like))
- Mstn (myostatin)
- Mtus1 (mitochondrial tumor suppressor 1)
- Nbl1 (NBL1, DAN family BMP antagonist)
- Nedd9 (neural precursor cell expressed, developmentally down-regulated gene 9)
- Ninj1 (ninjurin 1)
- Oxsr1 (oxidative-stress responsive 1)
- P2rx4 (purinergic receptor P2X, ligand-gated ion channel 4)
- P2ry12 (purinergic receptor P2Y, G-protein coupled 12)
- P4hb (prolyl 4-hydroxylase, beta polypeptide)
- Padi2 (peptidyl arginine deiminase, type II)
- Pdgfd (platelet-derived growth factor, D polypeptide)
- Pla2g7 (phospholipase A2, group VII (platelet-activating factor acetylhydrolase, plasma))
- Plcb1 (phospholipase C, beta 1)
- Ptgdr2 (prostaglandin D2 receptor 2)
- Ptger2 (prostaglandin E receptor 2 (subtype EP2))
- Ptk2 (PTK2 protein tyrosine kinase 2)
- Ptk2b (PTK2 protein tyrosine kinase 2 beta)
- Ptprj (protein tyrosine phosphatase receptor type J)
- Pycard (PYD and CARD domain containing)
- Rarres2 (retinoic acid receptor responder (tazarotene induced) 2)
- Rhoa (ras homolog family member A)
- Ripk3 (receptor-interacting serine-threonine kinase 3)
- Ripor2 (RHO family interacting cell polarization regulator 2)
- Rtn4 (reticulon 4)
- S100a14 (S100 calcium binding protein A14)
- Selenok (selenoprotein K)
- Serpine1 (serine (or cysteine) peptidase inhibitor, clade E, member 1)
- Slamf1 (signaling lymphocytic activation molecule family member 1)
- Slamf8 (SLAM family member 8)
- Slc8b1 (solute carrier family 8 (sodium/lithium/calcium exchanger), member B1)
- Slit2 (slit guidance ligand 2)
- Spi1 (Spi-1 proto-oncogene)
- Spn (sialophorin)
- Spns2 (SPNS lysolipid transporter 2, sphingosine-1-phosphate)
- Stap1 (signal transducing adaptor family member 1)
- Stk10 (serine/threonine kinase 10)
- Stk39 (serine/threonine kinase 39)
- Tgfb1 (transforming growth factor, beta 1)
- Thbs1 (thrombospondin 1)
- Tmem102 (transmembrane protein 102)
- Tnfrsf14 (tumor necrosis factor receptor superfamily, member 14 (herpesvirus entry mediator))
- Tnfsf14 (tumor necrosis factor (ligand) superfamily, member 14)
- Tnfsf18 (tumor necrosis factor (ligand) superfamily, member 18)
- Tnfsf4 (tumor necrosis factor (ligand) superfamily, member 4)
- Trem1 (triggering receptor expressed on myeloid cells 1)
- Trem2 (triggering receptor expressed on myeloid cells 2)
- Trpv4 (transient receptor potential cation channel, subfamily V, member 4)
- Wasl (WASP like actin nucleation promoting factor)
- Wnk1 (WNK lysine deficient protein kinase 1)
- Wnt5a (WNT family member 5A)
- Xcl1 (chemokine (C motif) ligand 1)
